Disease: primary autosomal recessive microcephaly 14
Species: Drosophila melanogaster
Database: Alliance of Genome Resources disease annotations
Description: A primary autosomal recessive microcephaly that has material basis in homozygous or compound heterozygous mutation in the SASS6 gene on chromosome 1p21.
Identifier: DOID:0070279
Synonyms: MCPH14; SASS6-RELATED CONDITION
Parent terms: is a autosomal recessive primary microcephaly
Evidence codes: IEA electronic annotation

Associated genes (1):
- Sas-6 (Spindle assembly abnormal 6): implicated via orthology, IEA based on SASS6 (Hsa)
